HOXB9 (homeobox B9)
Homo sapiens, ChEA3 tissue library, osteoblast

Content: genes co-expressed with the factor in samples of this tissue

Co-expressed genes (300):
HOXB8, SBK2, FLT4, NGFR, HOXB6, HOXB5, WT1, NKX2-4, MYL2, CAMKV, POU4F1, L1CAM, RP1-302G2.5, MNX1, BEND4, MYL1, TAC3, OR2W3, VGLL2, KCNH2, MEPE, IRS4, SHD, MYOD1, GAGE12C,
GAGE12D, LA16C-349E11.1, MAGEB2, RP11-408E5.4, RPL7P3, AC006548.26, AC073464.11, AP000362.1, CASP1P1, CH17-60O17.1, CH17-60O17.4, CTD-2272G21.1, CTD-2526L21.2, CTD-2587H24.4, CTD-2651B20.2, CYP4F32P, DUX4L10, DUX4L11, DUX4L14, DUX4L15, ENSAP3, FAM8A3P, FGFR1OP2P1, GKN3P, HBZ,
HMGB1P29, IGHV3-42, IGHV3-79, IGLV3-29, IGLV7-46, KRTAP8-2P, MGAT2P1, MRPL50P1, MTCO2P4, MYCLP2, NCOR1P3, OR8S21P, PPP1R26P3, PPP1R2P5, RP1-66C13.4, RP11-1149M3.2, RP11-130N24.2, RP11-16F15.4, RP11-179A10.3, RP11-197B12.1, RP11-294C11.11, RP11-294C11.3, RP11-300I6.5, RP11-366M4.14, RP11-432M8.19,
RP11-544M22.3, RP11-636N17.1, RP11-983G14.2, RP4-607J2.1, RPP40P2, SSR1P2, TRBV12-2, TRIM43CP, TRIM51BP, UGT1A5, UNCX, USP17L12, USP17L21, VDAC1P12, VN1R91P, AVPR2, MYF5, GATA5, OR10R3P, F13A1, RP6-24A23.6, TNNI1, PAX7, CHRND, RP11-320N7.1,
ELAVL2, GPR179, AC006022.4, AF238380.8, FAM166AP1, FGF4, FIGLA, IL6RP1, MS4A13, OR7E83P, RP11-230C9.1, RP5-1100H13.3, RP5-831C21.1, SPIC, TRIM49D1, YY1P1, ADGRA1, ACTC1, C6orf15, GABRA3, MYH7, MYMK, RAPSN, MGAT5B, XAGE1A,
CKM, NCAPGP2, HOXB3, SMYD1, WNT3A, UTS2R, PRRT4, LBX1, UTF1, BECN2, MSTN, NPY5R, DUSP9, NKX2-1, FGFR4, BPIFA1, ASB5, FNDC5, ALPK3, MYBPC1, CIR1P2, SOX21, MYOG, KCNQ2, NOP56P2,
RASGRF1, PAGE2, CDH15, FOXD3, MYL11, CHRNA1, EPHA7, SOX8, MAGEB6, PRAME, CDX2, KLHL41, MMP9, PITX3, LHX6, XIRP2, SFRP5, TNNT2, MYO18B, CAV3, TNFRSF13C, SGCA, DUSP13B, CT45A10, ACTA1,
NRAP, RP11-775A1.2, HS3ST5, CBFA2T3, FITM1, IGFBPL1, SAGE1, KLK8, RP11-723C11.2, MYBPH, TNNC1, TP73, GZMB, PRR35, NNAT, DUX4L13, GH2, IGHVII-65-1, ACTB, SP9, MB, ARPP21, HMX1, FXYD6, NES,
TCF15, MAPK15, HOXB4, AMH, JPH1, MAGEA2, GATA4, GATM, GALNT13, KLHL40, HOOK1, MAGEA1, MYO3A, CHRNB1, PAGE5, TRIM58, GABRQ, PRF1, CHRNG, MYF6, LYPD6, VASH2, ELMOD1, MEIOB, ARHGAP40,
OR2T8, OLIG2, RBFOX1, ARHGAP4, PIK3AP1, TIE1, MEGF10, LAD1, EN2, BMP7, NKX3-2, KCNJ4, RP11-551L14.8, MUSK, TRGV2, AC079987.2, RP13-26D14.2, VAMP8, ILF3, FAM163B, CHRNA4, MAGEA4, WNK2, TNNT3, NKAIN4,
LRRC17, MYCL, MATK, BCAN, HOXB7, RP1-85D24.1, QRFPR, MPO, LTK, ACTN2, HAND1, PRDM13, SFTA3, LIN28B, SOWAHA, TOP2A, VSIG2, CACNG6, YBX2, RP11-872D17.8, CKMT1B, DLL1, ADM5, COL2A1, SMPX,
LHX1, NKX1-2, DIPK1B, DOK7, SYCP2L, COX6A2, LMNB1, TBX20, CTD-2318O12.1, FRMPD1, TMEM229A, CORO7, IGKV1OR-2, CA2, CAMSAP3, GBX1, SKP2, RP11-415I12.2, CGN, GPC2, FOLR1, POLE, SLAIN1, TRIM55, BHLHE23
